# dystonia 25

Organism: Caenorhabditis elegans
Source: Alliance of Genome Resources disease annotations
Evidence codes: IEA electronic annotation

A multifocal dystonia that is characterized by cervical, laryngeal and hand-forearm dystonia, and has material basis in autosomal dominant inheritance of heterozygous mutation in the GNAL gene on chromosome 18p11.

Associated genes (1):
- gsa-1 (Guanine nucleotide-binding protein G(s) subunit alpha): implicated via orthology, IEA based on GNAL (Hsa)

Identifier: DOID:0090055
Synonyms: DYT25
Parent terms: is a autosomal dominant disease; is a multifocal dystonia
